# regulation of glycoprotein biosynthetic process

Organism: Homo sapiens
Source: Harmonizome dataset GO Biological Process Annotations 2023
Set type: biological process
Association: gene-biological process associations from curated gene annotations
Measurement: association by literature curation

Any process that modulates the rate, frequency, or extent of the chemical reactions and pathways resulting in the formation of glycoproteins, any protein that contains covalently bound glycose (i.e. monosaccharide) residues; the glycose occurs most commonly as oligosaccharide or fairly small polysaccharide but occasionally as monosaccharide. (Gene Ontology, GO_0010559)

Genes (11):
ABCA2, ACER2, CCL19, CCL21, FKTN, GATA1, IGF1, NECAB1, NECAB2, NECAB3, TM9SF2

Link: http://amigo.geneontology.org/amigo/term/GO_0010559
